Kinase: STK16 (serine/threonine kinase 16)
Organism: Homo sapiens
Source: KEA3, BioGRID 2021 library
Content: binding partners from BioGRID

Interacting proteins (105):
- AGR2 (anterior gradient 2, protein disulphide isomerase family member)
- CYSRT1 (cysteine rich tail 1)
- TGIF1 (TGFB induced factor homeobox 1)
- DCAF10 (DDB1 and CUL4 associated factor 10)
- DRG1 (developmentally regulated GTP binding protein 1)
- SAXO1 (stabilizer of axonemal microtubules 1)
- TCF12 (transcription factor 12)
- RSPO4 (R-spondin 4)
- NOTCH2NLA (notch 2 N-terminal like A)
- KCTD14 (potassium channel tetramerization domain containing 14)
- IKZF3 (IKAROS family zinc finger 3)
- KRTAP10-7 (keratin associated protein 10-7)
- ZNF343 (zinc finger protein 343)
- CBX3 (chromobox 3)
- EFEMP2 (EGF-like fibulin extracellular matrix protein 2)
- ZNF774 (zinc finger protein 774)
- ROCK2 (Rho associated coiled-coil containing protein kinase 2)
- MGAT5B (alpha-1,6-mannosylglycoprotein 6-beta-N-acetylglucosaminyltransferase B)
- TLE5 (TLE family member 5, transcriptional modulator)
- KRT31 (keratin 31)
- PTH1R (parathyroid hormone 1 receptor)
- EBLN2 (endogenous Bornavirus like nucleoprotein 2)
- KRTAP1-3 (keratin associated protein 1-3)
- EXT2 (exostosin glycosyltransferase 2)
- KRTAP1-1 (keratin associated protein 1-1)
- HNF4A (hepatocyte nuclear factor 4 alpha)
- VHL (von Hippel-Lindau tumor suppressor)
- CRX (cone-rod homeobox)
- PRDM6 (PR/SET domain 6)
- KRTAP26-1 (keratin associated protein 26-1)
- KPRP (keratinocyte proline rich protein)
- KRTAP13-2 (keratin associated protein 13-2)
- CNTF (ciliary neurotrophic factor)
- YPEL3 (yippee like 3)
- FXR1 (FMR1 autosomal homolog 1)
- KRTAP13-1 (keratin associated protein 13-1)
- MIER3 (MIER family member 3)
- GABPA (GA binding protein transcription factor subunit alpha)
- CCDC33 (coiled-coil domain containing 33)
- KCTD17 (potassium channel tetramerization domain containing 17)
- NCCRP1 (NCCRP1, F-box associated domain containing)
- EFHC2 (EF-hand domain containing 2)
- ARNT2 (aryl hydrocarbon receptor nuclear translocator 2)
- CSNK2B (casein kinase 2 beta)
- NAGK (N-acetylglucosamine kinase)
- USP54 (ubiquitin specific peptidase 54)
- FLACC1 (flagellum associated containing coiled-coil domains 1)
- ELK1 (ETS transcription factor ELK1)
- PLA2G10 (phospholipase A2 group X)
- INCA1 (inhibitor of CDK, cyclin A1 interacting protein 1)
- KLHL20 (kelch like family member 20)
- KRTAP11-1 (keratin associated protein 11-1)
- BHLHA9 (basic helix-loop-helix family member a9)
- SSC4D (scavenger receptor cysteine rich family member with 4 domains)
- KRTAP10-5 (keratin associated protein 10-5)
- NIF3L1 (NGG1 interacting factor 3 like 1)
- TRIM42 (tripartite motif containing 42)
- ATP23 (ATP23 metallopeptidase and ATP synthase assembly factor homolog)
- NAA80 (N-alpha-acetyltransferase 80, NatH catalytic subunit)
- MACIR (macrophage immunometabolism regulator)
- ATG4B (autophagy related 4B cysteine peptidase)
- KRTAP10-3 (keratin associated protein 10-3)
- TUBB8 (tubulin beta 8 class VIII)
- RPIA (ribose 5-phosphate isomerase A)
- SOCS2 (suppressor of cytokine signaling 2)
- PLSCR1 (phospholipid scramblase 1)
- STK16 (serine/threonine kinase 16)
- TCF4 (transcription factor 4)
- SPRY2 (sprouty RTK signaling antagonist 2)
- ZMAT1 (zinc finger matrin-type 1)
- MTUS2 (microtubule associated scaffold protein 2)
- DDIT4L (DNA damage inducible transcript 4 like)
- CFP (complement factor properdin)
- CALCOCO2 (calcium binding and coiled-coil domain 2)
- SKIL (SKI like proto-oncogene)
- DNAJA3 (DnaJ heat shock protein family (Hsp40) member A3)
- TUBB3 (tubulin beta 3 class III)
- POF1B (POF1B actin binding protein)
- NOAZFP (nucleolar atypical zinc finger)
- RFX6 (regulatory factor X6)
- PCSK5 (proprotein convertase subtilisin/kexin type 5)
- FRS3 (fibroblast growth factor receptor substrate 3)
- ADAMTSL4 (ADAMTS like 4)
- ICA1 (islet cell autoantigen 1)
- PASK (PAS domain containing serine/threonine kinase)
- REL (REL proto-oncogene, NF-kB subunit)
- MIIP (migration and invasion inhibitory protein)
- NBPF19 (NBPF member 19)
- MKKS (MKKS centrosomal shuttling protein)
- TRAF3IP2 (TRAF3 interacting protein 2)
- CSKMT (citrate synthase lysine methyltransferase)
- PLSCR3 (phospholipid scramblase 3)
- KRTAP10-9 (keratin associated protein 10-9)
- KRTAP6-3 (keratin associated protein 6-3)
- KRTAP10-8 (keratin associated protein 10-8)
- PRKAR1B (protein kinase cAMP-dependent type I regulatory subunit beta)
- TRIP6 (thyroid hormone receptor interactor 6)
- PKNOX2 (PBX/knotted 1 homeobox 2)
- TRIM27 (tripartite motif containing 27)
- BLTP3A (bridge-like lipid transfer protein family member 3A)
- MEOX2 (mesenchyme homeobox 2)
- SNRK (SNF related kinase)
- BAG3 (BAG cochaperone 3)
- FLG (filaggrin)
- TNFAIP1 (TNF alpha induced protein 1)
